# NCI-H322M cell

Organism: Homo sapiens
Source: Enrichr library Tissue Protein Expression from ProteomicsDB
Set type: proteins with high abundance in a cell line or tissue by mass spectrometry
Resource: https://www.proteomicsdb.org/

Genes (301):
SHARPIN, SLC7A11, CTTNBP2NL, P4HTM, TTC9, ABHD8, SULT2B1, GNPTG, FAM20B, PPM1L, CYP4F11, HOMER3, EGF, PEX13, ANGPT1, RASD2, CHSY1, SYCE1L, SLC29A2, TRMT1L, CCDC66, UBE2QL1, NSL1, CCP110, SLC66A1LP,
SLC50A1, INTS12, TAS2R38, GOLM2, TAAR2, CTDSPL2, TOR3A, NFRKB, SLC35A1, CABS1, UXS1, LRRC38, HHAT, SCEL, OR4C6, PCDHGA8, MYOZ3, GNG4, PRDM2, TMEM154, TRIM54, SPATA7, SHQ1, FBXO36, RIT2,
CEP164, RIBC1, TADA2B, DDHD1, ST3GAL4, GDPD3, TPRA1, PEX11G, TSPAN1, KCNG1, SPANXN4, KIAA0040, RYR1, FAM151B, TSPAN15, IQCH, ZNF154, PGAP2, ANXA2P2, TMEM183BP, CLDN7, LRRC8E, TLCD2, XXYLT1, PFN3,
CYP1B1, PROP1, HLA-DQA2, CTAG2, KDM6B, MUC19, RIMS3, LRRC24, KIAA0319, MSLN, RASGEF1A, GPR160, VTI1A, PRADC1, DMRTC2, SASH1, C11orf52, PAX6, BTG1, SOS2, CTIF, EDN3, CNGA1, PI4K2B, AIM2,
SLC13A4, ATOH7, IPPK, GRINA, SEC14L3, CTDSP1, ZNF761, CAPN14, L1TD1, DORIP1, SPATS1, ZNF26, BCAS1, APBA1, TUSC3, B9D2, FNDC5, MKX, NLGN4Y, MAB21L4, ACTL7B, SHLD2, NLRP13, UGT1A6, FANCL,
C22orf15, VTCN1, NPPB, KCNF1, TSPAN5, PRRX2, SEMA4F, CYP4F3, IRX6, FAM32A, OPRD1, NKD1, OR10X1, ZNF784, ZNF341, ZNF581, ANXA9, SAXO4, DSN1, TCP11L2, WNT3, VILL, NECTIN4, ART5, DNAH9,
PRSS12, KCNA1, NECTIN1, NHLRC1, MAGEB6, TMEM179, LYPD3, ROPN1L, CREBZF, PLSCR2, CERS4, ZNF768, PARD3B, SLC2A3, PRDM9, ZNF865, MCFD2, ZNF765, METTL14, OR14C36, USP44, ZDHHC16, ENPP4, STEAP1B, UBOX5,
TMEM51-AS2, MR1, ADGRA3, SLC39A12, TDRD7, TFDP3, HMX2, THAP8, ABCG5, AMIGO3, ECT2L, IZUMO3, C1QTNF8, BEX5, DNAAF8, GAB4, SLPI, LINC00470, EFCAB11, TAC1, COL21A1, MAN2B2, MPP7, SAPCD2, BAZ2A,
KRT15, PDE11A, COX16, FUZ, TTC13, FAM90A2P, LINC02875, PCDHAC1, SULT1C2, GCNT1, CSAD, MAFIP, ZNF653, DHRS13, PRSS8, OR8K3, CHD7, HOXD12, OR2V1, HCFC1R1, ZNF620, SPINK6, KLF11, ZDHHC5, AP1S3,
KCNJ15, PDGFD, GMCL2, ZNF83, SYT17, MYEF2, BHLHE23, SPRR3, BSX, ZNF595, GRIA2, ZNF292, PRR23E, LSM14B, RBM4, CA7, ZNF543, BCORL1, ZC3H11D, SMPDL3A, RBM45, LINC00310, LRP10, COX10, TAF5,
SPNS3, SSX1, CNIH3, NR4A1, ZNF841, C2orf81, SRARP, MCPH1, ZSWIM6, FRRS1, RAB5IF, NR2F2, LIPM, UBE2U, NFKBIA, CLDN9, ZNF385A, PRR7, MPZL2, DIPK2A, TRIB2, CCDC122, NPAS4, H3-5, C8orf17,
FGFR3, KCNMB4, ANKRD26P1, MIS12, ALG10, KLHL32, PSENEN, ZNF44, OLIG1, SIX6, DLX3, KDM2A, CXCL11, ZRANB1, GUCY1B2, MEIS3P2, DOK3, BIRC7, VGLL3, IGF2BP1, CCNYL1, LRRC49, DOC2B, GPR108, CER1,
BSPRY
